DLX2 (distal-less homeobox 2)
Homo sapiens, ChEA3 tissue library, heart

Content: genes co-expressed with the factor in samples of this tissue

Co-expressed genes (300):
TBXT, TMPRSS11E, SP5, MSGN1, EVX1, TUBB3, MIXL1, TNS4, SNAI1, GAL, CER1, ARHGAP40, HMX1, NTS, DLL3, HPDL, WNT3A, TAGLN3, DKK4, GLIPR1L1, TBX6, F2RL1, PLAU, SFN, TRBC2,
CAPG, BARX1, KCNF1, SPATA16, FGF17, GSC, SYT1, NOTUM, SHISAL2B, EBI3, INA, TUBB2B, MESP2, ZIC2, NUDT15, MEPE, DLX1, MYEOV, LZTS1, MMP9, STX1A, EOMES, GAPDHP37, GAPDHP44, PYDC1,
OCIAD2, SLC32A1, SERINC2, VGF, CDX4, LHX1, GAPDHP46, METTL27, GRM4, TUBB2A, SOX14, PTPRN, MIR9-1HG, KRT16P1, PLEKHN1, CHGA, HLA-G, STXBP2, ACOT7, ACTG1, GAPDHP63, IL11, RP11-44N17.1, MAGEB17, ZNF165,
GARIN1B, GBX2, GRP, BAX, LGALS7B, CLMB, KRT16P3, CLIC1, EPHA2, WNT8A, UPP1, FKBP1B, PKM, PDE6G, MESP1, FZD10, KCNN4, LIMD2, PKP3, GDF15, RRP9, HMGA1, PAEP, LRRC8A, PYCARD,
L1CAM, MMP13, TOX2, OR52A1, RCE1, PRR23D1, BCL2L12, LLNLF-173C4.2, SEMG1, SLC3A2, SMIM24, PFN1, SYT5, PPP1R14B, APRT, RTBDN, PRELID1, CNGA4, NRIP3, C1orf94, CORO1B, CHRNA9, GALE, SPANXC, CTD-2311M21.2,
BBC3, KCNG1, RAB13, CLIP2, TLX3, CST2, TUBB2BP1, CCNE1, RBP1, AEN, CYP26A1, CDX1, GAPDHP29, WNT7A, RGS10, CST1, PLIN3, GPRIN1, C10orf55, PRR5L, ABRACL, TRIP6, CDX2, SACK1G, ZNF581,
TBC1D2, C7orf57, PYY, KCNS1, TXN, FSCN1, RP11-627K11.1, FAM24B, CCDC137, FGF4, PALM3, CORO2A, TGIF1, RIPPLY2, LYPD3, MAB21L4, ASPHD2, STMN4, ETV4, FOXL2, TCF7, ATP8B3, KRT75, SLC7A5, FTLP3,
CLDN7, KRT16P2, REEP4, KLHL17, PLAUR, ST14, MEIS3, GPR143, SNCB, KCTD5, RHBDF1, ASNSP1, NECAB2, FOSL1, S100A11, NODAL, POU2F3, BSCL2, LPO, CDC20, RPSAP49, SESN2, DPEP3, NGEF, SPINT1,
CRMP1, LTB, SUSD3, CTAGE8, AADACL3, TPBG, CDK7, RELL2, PES1, RAB38, SLC25A22, C6orf132, COL7A1, PTPRH, GJB3, ANKRD33, CACNG7, DBNDD1, ZDHHC12, KLC3, RPL8, RPL13AP20, LRRC42, EPS8L2, NME1,
STX3, CTXN1, VAT1, PADI3, ANO9, RP11-564D11.3, ESYT1, TES, DUSP4, TTC9B, SARS1, ENO2, EEIG1, GNG4, YARS1, LSR, KLK6, NEU1, FBXL16, RNASEH2A, UCN2, SOX15, UBE2S, CATSPERQ, QPCT,
TOMM34, PRELID1P1, FBXO2, GAP43, TMEM132D, GAPDHP65, LRRC8E, GH2, SEC61B, BAIAP3, ORAI1, RESP18, NUDT1, CARD11, AP2S1, ECE2, FUOM, EEF1A1, NRBF2, DPP3, PPP4C, EMX1, PTPRF, RAX, SLC4A11,
SNRPB, EPHA1, SH2D5, KLF16, TUBA1C, PHLDA1, NPAS1, PSRC1, ZMYND19, AXL, MATN3, RFPL2, C19orf33, CCR7, KIF21B, MFSD12, ARF3, SLC52A2, TAC1, PHLDA2, YIF1B, RPL26L1, PKMYT1, ARPC3, CLDN3
